Disease: Kanzaki disease
Species: Caenorhabditis elegans
Database: Alliance of Genome Resources disease annotations
Description: A Schindler disease characterized by adult-onset of angiokeratoma corporis diffusum and mild intellectual impairment that has material basis in homozygous mutation in the gene encoding alpha-N-galactosaminidase (NAGA) on chromosome 22q13.
Identifier: DOID:0112319
Synonyms: alpha-N-acetylgalactosaminidase deficiency adult onset; Alpha-N-acetylgalactosaminidase deficiency type 2; alpha-N-Acetylgalactosaminidase Deficiency, Type II; NAGA deficiency type 2; NAGA Deficiency, Type II; Schindler disease, type 2
Parent terms: is a Schindler disease
Evidence codes: IEA electronic annotation

Associated genes (1):
- gana-1 (Alpha-galactosidase): implicated via orthology, IEA based on NAGA (Hsa)
